Organism: Mus musculus
Source: miEAA, GO Annotations indirect mature

microRNAs (2):
mmu-miR-181a-5p, mmu-miR-451a

microRNA set: sphingomyelin phosphodiesterase activator activity (GO:0016230)
